CTCFL (CCCTC-binding factor like)
Homo sapiens, ChEA3 tissue library, prostate

Content: genes co-expressed with the factor in samples of this tissue

Co-expressed genes (300):
SLC7A14, KIF6, SLC1A6, ZNF713, LRRC74B, ZC3H12D, MYO15A, MEFV, NIBAN3, AP4S1, SAG, TMEM266, USHBP1, MORN3, IL12RB1, ASPA, C2orf81, CACNG8, CCDC30, FOXL2NB, CFAP221, C5AR2, AC156455.2, TRIM73, SPATA17,
RP11-111M22.2, ZBTB8B, RAD51D, TRMT9B, SCRG1, C12orf60, RP11-74M13.4, CACNA1A, ZNF200, TTC34, TMEM213, TCF23, DRC8, SLC24A4, BCAS4, TRIM72, ANKS4B, OLA1P3, RP11-307A17.2, TCEANC2, PCDHB1, SLFN12L, ITK, HCAR1, KIR3DX1,
ZNF101, CA5A, CYB5R5, IKZF3, SLC14A2, RP5-1000K24.2, MRPS17P1, TMC2, LIN28A, ZNF674, CFAP97D1, PDE6A, ZNF347, OR7D2, P2RX5-TAX1BP3, CTC-281F24.3, HINFP, ZNF611, RNF125, PGBD4, FAM227A, CSF2RA, HYKK, ZNF670-ZNF695, SPATA6L,
GALR1, PLA2G4C, IGFL4, RP11-551L14.4, ZDHHC15, KLHL6, GPR137C, PRDM7, ZBTB8A, GADL1, SLC60A2, ZNF660, TMEM236, NUGGC, NPAP1, DNAAF1, ZFP42, RP11-454F8.2, ZNF8, KIAA2012, ADH4, GPR155, RP11-455G16.1, ATCAY, NMNAT1,
NOS1, GABPB2, PPP5D1P, CCR4, KLF8, EFCAB6, ZNF667, OPRD1, C5AR1, ZNF788P, ZNF382, MTO1, ZNF333, ZNF527, LRRC57, EPPIN, NANOG, ACSBG1, WHAMMP3, SLC52A1, SCN3B, ACTR3C, CRYBB2P1, RILPL1, PCDHA4,
AL023806.1, LRRD1, WDR31, CD3G, RHD, CTD-2554C21.2, CDC20B, TEX9, ZNF774, PRDM5, RP11-484L7.2, TSPAN10, CHST6, PTGES3L, ZNF665, RNFT2, CYP27C1, CAPS2, GIPR, SHC4, RYR3, LCTL, ANKLE1, RPS6KA5, IZUMO1,
AMD1P4, NR5A2, SANBR, CHRNA7, TSLIG3C, HELB, ABCB5, ABRAXAS1, ALG11, KLRG1, CTD-2311M21.2, SLC4A8, SHE, CHRM5, ZNF383, OPRM1, ATP1A4, RP11-386I23.1, ZNF234, DELEC1, SLC27A5, ZNF793, RP11-2I17.1, GPLD1, C4BPB,
ABCA9, PDZD7, SPN, RPH3A, ZNF284, ZNF556, RP11-44F14.1, ACSF3, MACROD2, ZNF554, GTF2IP7, ACKR2, TMEM78, RP5-1063M23.3, LRMDA, PDE4C, SLC28A2, IDO2, FFAR2, TLCD2, AC000367.1, TMEM116, POU5F2, ESR2, TNIP3,
CASP10, DLEU1, THAP6, TTC7B, ZNF470, POLN, UPB1, NPFFR1, FAM47E, ZSCAN5A, ZNF506, RGR, KCNV1, TAC4, ORAI2, PKD1L2, CATSPERG, NLRC3, POC1B, ZNF850, CCL28, TNFRSF9, PTCHD1, ZNF568, TMEM106A,
RGMA, TPH2, ANKRD45, ADGRE2, FAM221A, XKR4, SLC35E3, ZNF835, AP3B2, FBXW12, CFAP92, TRMT10B, ZNF557, ALG14, STK33, ZNF519, MCF2L2, ARL10, AGO3, ZNF283, GPALPP1, DAPK2, RP11-58E21.1, STRC, RP11-15G8.1,
KCNA7, CHP2, LTO1, EVI5, RBM22P2, GVQW1, ZNF555, QPRT, TOGARAM2, ZFP14, CHST12, CORIN, RPP14, WTIP, RP11-586D19.1, DRAXIN, SPMIP5, C8orf34, AC007326.1, ZNF225, WHAMMP2, ZNF208, RP11-286N22.8, KLRD1, CCDC171,
DMAC2L, MPP4, FCRL5, PAAF1, MAS1, SLC25A53, MAGI2, MYCBPAP, TSPAN19, EFCAB5, FAM106A, RABGAP1L, CEP89, ZNF891, ATP6V0A2, AP002962.1, F2RL3, TIPE1, ACOT11, CTD-2245F17.3, YWHAQP5, NXNL2, CRX, GSDMA, C12orf76
